Organism: Mus musculus
Source: Alliance of Genome Resources disease annotations
Further genes annotated only to more specific terms: 677
Evidence codes: IEA electronic annotation; TAS traceable author statement

Associated genes (70):
- Abce1 (ATP-binding cassette, sub-family E member 1): marker via orthology, IEA based on ABCE1 (Hsa)
- Alb (albumin): marker via orthology, IEA based on ALB (Hsa)
- Apc (APC, WNT signaling pathway regulator): implicated via orthology, IEA based on Apc (Rno)
- Bcl2 (B cell leukemia/lymphoma 2): marker via orthology, IEA based on Bcl2 (Rno)
- Braf (B-Raf proto-oncogene, serine/threonine kinase): implicated via orthology, IEA based on BRAF (Hsa)
- Ca12 (carbonic anhydrase 12): marker via orthology, IEA based on CA12 (Hsa)
- Cad (carbamoyl-phosphate synthetase 2, aspartate transcarbamylase, and dihydroorotase): marker via orthology, IEA based on Cad (Rno)
- Ccl12 (C-C motif chemokine ligand 12): implicated via orthology, IEA based on CCL2 (Hsa)
- Ccl2 (C-C motif chemokine ligand 2): implicated via orthology, IEA based on CCL2 (Hsa)
- Ccne1 (cyclin E1): marker via orthology, IEA based on Ccne1 (Rno)
- Cdkn2a (cyclin dependent kinase inhibitor 2A): marker via orthology, IEA based on Cdkn2a (Rno)
- Col18a1 (collagen, type XVIII, alpha 1): implicated via orthology, IEA based on Col18a1 (Rno)
- Dnmt1 (DNA methyltransferase 1): implicated via orthology, IEA based on Dnmt1 (Rno)
- Dnmt3b (DNA methyltransferase 3B): implicated via orthology, IEA based on DNMT3B (Hsa)
- Ehmt2 (euchromatic histone lysine N-methyltransferase 2): implicated via orthology, IEA based on EHMT2 (Hsa)
- Ercc1 (excision repair cross-complementing rodent repair deficiency, complementation group 1): implicated via orthology, IEA based on ERCC1 (Hsa)
- F5 (coagulation factor V): marker via orthology, IEA based on F5 (Rno)
- F7 (coagulation factor VII): marker via orthology, IEA based on F7 (Hsa)
- Fas (Fas cell surface death receptor): marker via orthology, IEA based on Fas (Rno)
- Fos (Fos proto-oncogene, AP-1 transcription factor subunit): implicated via orthology, IEA based on FOS (Hsa)
- Ghr (growth hormone receptor): implicated via orthology, IEA based on GHR (Hsa)
- Gsk3b (glycogen synthase kinase 3 beta): marker via orthology, IEA based on GSK3B (Hsa) | implicated via orthology, IEA based on GSK3B (Hsa)
- Gstm1 (glutathione S-transferase, mu 1): implicated via orthology, IEA based on GSTM1 (Hsa)
- Gstm2 (glutathione S-transferase, mu 2): implicated via orthology, IEA based on GSTM1 (Hsa)
- Gstm3 (glutathione S-transferase, mu 3): implicated via orthology, IEA based on GSTM1 (Hsa)
- Gstm6 (glutathione S-transferase, mu 6): implicated via orthology, IEA based on GSTM1 (Hsa)
- Hdac2 (histone deacetylase 2): implicated via orthology, IEA based on HDAC2 (Hsa)
- Hif1a (hypoxia inducible factor 1, alpha subunit): implicated via orthology, IEA based on HIF1A (Hsa)
- Hnrnpa1 (heterogeneous nuclear ribonucleoprotein A1): marker via orthology, IEA based on HNRNPA1 (Hsa)
- Hnrnph1 (heterogeneous nuclear ribonucleoprotein H1): marker via orthology, IEA based on HNRNPH1 (Hsa)
- Il21 (interleukin 21): marker via orthology, IEA based on IL21 (Hsa)
- Il6 (interleukin 6): marker via orthology, IEA based on Il6 (Rno)
- Itih4 (inter alpha-trypsin inhibitor, heavy chain 4): marker via orthology, IEA based on Itih4 (Rno)
- Jak3 (Janus kinase 3): marker via orthology, IEA based on Jak3 (Rno)
- Kdm4b (lysine (K)-specific demethylase 4B): marker via orthology, IEA based on KDM4B (Hsa)
- Kdm5b (lysine demethylase 5B): implicated via orthology, IEA based on KDM5B (Hsa)
- Kras (Kras proto-oncogene, GTPase): implicated via orthology, IEA based on KRAS (Hsa)
- Mapk1 (mitogen-activated protein kinase 1): marker via orthology, IEA based on MAPK1 (Hsa)
- Mapk3 (mitogen-activated protein kinase 3): marker via orthology, IEA based on MAPK3 (Hsa)
- Mapk8 (mitogen-activated protein kinase 8): marker via orthology, IEA based on MAPK8 (Hsa)
- Mbd4 (methyl-CpG binding domain protein 4): implicated via orthology, IEA based on MBD4 (Hsa) | marker via orthology, IEA based on MBD4 (Hsa)
- Men1 (multiple endocrine neoplasia 1): implicated via orthology, IEA based on Men1 (Rno)
- Met (met proto-oncogene, receptor tyrosine kinase): marker via orthology, IEA based on MET (Hsa)
- Mir20a (microRNA 20a): marker via orthology, IEA based on MIR20A (Hsa)
- Mmp1a (matrix metallopeptidase 1a (interstitial collagenase)): implicated via orthology, IEA based on MMP1 (Hsa)
- Mmp1b (matrix metallopeptidase 1b (interstitial collagenase)): implicated via orthology, IEA based on MMP1 (Hsa)
- Mmp2 (matrix metallopeptidase 2): marker via orthology, IEA based on Mmp2 (Rno)
- Mmp3 (matrix metallopeptidase 3): implicated via orthology, IEA based on MMP3 (Hsa)
- Mmp9 (matrix metallopeptidase 9): marker via orthology, IEA based on Mmp9 (Rno) | implicated via orthology, IEA based on Mmp9 (Rno)
- Mre11a (MRE11A homolog A, double strand break repair nuclease): implicated via orthology, IEA based on MRE11 (Hsa)
- Myc (Myc proto-oncogene, bHLH transcription factor): implicated via orthology, IEA based on Myc (Rno)
- Nap1l1 (nucleosome assembly protein 1-like 1): marker via orthology, IEA based on NAP1L1 (Hsa)
- Nod2 (nucleotide-binding oligomerization domain containing 2): implicated via orthology, IEA based on NOD2 (Hsa)
- Pdcd1 (programmed cell death 1): marker via orthology, IEA based on Pdcd1 (Rno)
- Pik3r3 (phosphoinositide-3-kinase regulatory subunit 3): marker via orthology, IEA based on PIK3R3 (Hsa)
- Plau (plasminogen activator, urokinase): implicated via orthology, IEA based on PLAU (Hsa)
- Pms2 (PMS1 homolog2, mismatch repair system component): implicated via orthology, IEA based on PMS2 (Hsa)
- Pold1 (polymerase (DNA directed), delta 1, catalytic subunit): implicated via orthology, IEA based on POLD1 (Hsa)
- Pole (polymerase (DNA directed), epsilon): implicated via orthology, IEA based on POLE (Hsa)
- Ppp1r9b (protein phosphatase 1, regulatory subunit 9B): marker via orthology, IEA based on PPP1R9B (Hsa)
- Ptgs2 (prostaglandin-endoperoxide synthase 2): implicated via orthology, IEA based on Ptgs2 (Rno)
- Runx3 (runt related transcription factor 3): implicated via orthology, IEA based on RUNX3 (Hsa)
- Sav1 (salvador family WW domain containing 1): implicated, TAS (Sav1<tm1.1Dupa>) PMID:21041407
- Snrpf (small nuclear ribonucleoprotein polypeptide F): marker via orthology, IEA based on SNRPF (Hsa)
- Sod2 (superoxide dismutase 2, mitochondrial): implicated via orthology, IEA based on SOD2 (Hsa)
- Spint1 (serine protease inhibitor, Kunitz type 1): marker via orthology, IEA based on SPINT1 (Hsa)
- Sult1a1 (sulfotransferase family 1A, phenol-preferring, member 1): implicated via orthology, IEA based on SULT1A1 (Hsa)
- Tgfb2 (transforming growth factor, beta 2): implicated via orthology, IEA based on TGFB2 (Hsa)
- Tyms (thymidylate synthase): marker via orthology, IEA based on Tyms (Rno)
- Xdh (xanthine dehydrogenase): marker via orthology, IEA based on Xdh (Rno)

Disease: colonic disease
A intestinal disease located in the colon.
Identifier: DOID:5353
Synonyms: colon disorder; colonic diseases
Parent terms: is a intestinal disease
Child terms with annotated genes: colitis (180); intestinal pseudo-obstruction (14); functional diarrhea (1); megacolon (32); diverticulitis of colon (2); functional colonic disease (17); Colonic Diverticulosis (2); Colorectal Neoplasms (543)
